Set: hsa-miR-767-3p
Species: Homo sapiens
Database: Harmonizome dataset TargetScan Predicted Conserved microRNA Targets
Link: http://www.targetscan.org/cgi-bin/targetscan/vert_70/targetscan.cgi?mirg=hsa-miR-767-3p
Set type: microRNA
Association: target gene-microRNA associations predicted using conserved miRNA seed sequences
Measurement: association by computational motif search

Genes (334):
ZNF518B, NUDT16, PPM1B, KDM4A, YES1, RHOU, ARAP2, PAAF1, USP4, CNOT8, SERTAD2, HOMER2, S100A10, NPR1, PPP1R12A, SET, COQ10B, C2CD3, ZC2HC1C, ASPH, FBXO9, PCYOX1, HIF1A, WDFY1, STAT2,
SLC35B4, UBE2N, EXO5, ARMH4, ARID2, PTCH1, ORC5, PHACTR2, CNST, MLH3, CCDC126, RABL2B, JARID2, RAB3B, ST3GAL2, EIF5, RBM12, CARD6, MECOM, USB1, SZRD1, RAP1GAP, GAREM1, HSPA9, FBXL2,
PRTG, PPFIA4, DUOX1, CHRD, EXTL3, DNAJB14, CNR1, CDC25C, MDGA1, SEMA3B, KCNJ18, KCNJ12, UBE2L3, SEC16B, VEPH1, HDAC9, TNS2, PPP2R5A, SLCO3A1, PAPPA, SUN1, KPNA6, NPHP3, IP6K2, NOL4L,
PRCD, MPZ, BLOC1S2, ANKRD33B, FGF7, CYB5R3, MN1, MATCAP1, GIMAP8, ATXN7L3, SMIM43, CSNK2A2, CSNK2A1, KLK15, ARMC5, HCAR2, SHC4, ANO6, GNL1, SLC35D1, MLXIPL, VSTM2L, NCOA3, SYNGR1, ATP2A2,
VSTM2B, CPLX1, DYNLT5, SEC22C, SURF4, HLA-DPB1, COX14, HTR2A, TOMM20, AMER2, PHC2, CD86, C2CD2, FAF2, PTP4A1, TANC2, GNG12, SLC41A1, TRAF7, SBNO1, MAP2, KIF14, RAB15, ASH1L, HOXA5,
STYX, TSPAN3, ATG13, KLHL18, PHLDB1, CNOT2, ADPRH, AP2B1, NIPAL3, TMEM35A, SSR1, REPS2, TP63, LPGAT1, SCN9A, SORL1, MAPK9, PIM1, PDYN, FBXL5, ADAMTS15, PDPN, AGT, CECR2, CLXN,
ZNF710, ZFAND5, ARID5B, UBE2B, SLC35F2, RAP2C, ANKRD42, BTG2, ZCCHC8, BCLAF1, FAM107B, ARL15, NAB2, CHL1, RIMS4, USF3, ZZEF1, SENP5, GRID1, PCLO, FHL1, MAOA, SLC24A4, RIC3, THSD7A,
KIF4A, MINK1, ATP2B1, PCDHA2, PCDHA3, PCDHA8, PCDHA9, PCDHA1, PCDHA5, PCDHA4, PCDHA6, PCDHA7, PCDHAC2, PCDHAC1, PCDHA10, RBM20, PCDHA11, PCDHA12, PCDHA13, RMND5A, PDCD6IP, CCNI2, CSNK1A1, IL18RAP, ZBED4,
TXN2, NFE2L1, KIAA1755, ITGB3, ZNF362, NFIB, GXYLT1, NABP2, KCNH8, PID1, SMIM13, CEP170B, NIT1, FUT1, NCBP3, TMOD1, ALG9, HROB, GPR153, UBR5, HNRNPA2B1, SLC25A26, ANKRD28, CCDC25, UPF3B,
USP31, ADAR, C2CD2L, ATXN7L3B, GPR85, AFF1, PIGU, SNRK, UBE2F, SORD, CELF6, BAG4, UBN1, ARHGEF12, CNIH2, LCOR, ATG9A, CAMKK1, CHMP7, EML6, NCKIPSD, CAVIN1, GUCA1B, MYRF, RLIM,
PPP1R14B, RPS6KA3, KIAA0930, NCOA5, XPO5, ATRN, GRIN1, FGF11, GPX8, CACNB2, KPNA1, ELOVL1, TXLNA, NMUR1, CSNK1G1, GPX6, NRG3, ARNT, SEC62, ST8SIA1, EFR3B, FBXO46, EDEM1, EXOC8, SYK,
ZHX3, URM1, NNAT, SH3BGRL2, LBH, SEPTIN9, C16orf82, ADCY3, EXOC5, ACVR1B, CGNL1, SOCS7, UBL3, DDHD2, PTOV1, MAP1A, LMBR1, CREB1, STX3, TMEM266, PEG10, TET2, SRF, NR1D2, DUSP8,
MTF1, LSAMP, TET3, PHF14, IGFBP5, ARPIN-AP3S2, JMY, AP3S2, ANTXR2, DCAF7, ADAM19, VAX1, DNAAF9, RRP15, ADCYAP1R1, EEIG1, NFASC, IDS, SORT1, GATAD2B, EIF4EBP2, PPARGC1B, HIF1AN, GRIN3A, CALN1,
KCTD2, SAP30L, SLC23A2, DICER1, BNC2, CCDC93, EYA3, SGPL1, ENAH
